Yersinia pseudotuberculosis: curated Gene Ontology annotations
Source: UniProt-GOA
Evidence codes: IDA direct assay; IEP expression pattern; ISS sequence or structural similarity

extracellular region (cellular component, GO:0005576)
- yopJ (Serine/threonine-protein acetyltransferase YopJ): located in, ISS

O-acetyltransferase activity (molecular function, GO:0016413)
- yopJ: enables, IDA PMID:16728640

glutamate binding (molecular function, GO:0016595)
- colD (GDP-4-keto-6-deoxy-D-mannose 3-dehydratase): enables, IDA PMID:15610039

hydro-lyase activity (molecular function, GO:0016836)
- colD: enables, IDA PMID:15610039

oxidoreductase activity, acting on the CH-OH group of donors, NAD or NADP as acceptor (molecular function, GO:0016616)
- colC (GDP-L-colitose synthase): enables, IDA PMID:15610039

protein homodimerization activity (molecular function, GO:0042803)
- colD: enables, IDA PMID:15610039

pyridoxal phosphate binding (molecular function, GO:0030170)
- colD: enables, IDA PMID:15610039

toxin activity (molecular function, GO:0090729)
- yopJ: enables, IDA PMID:16728640

negative regulation of JNK cascade (biological process, GO:0046329)
- yopJ: involved in, IEP (occurs in macrophage) PMID:9535085

negative regulation of MAPK cascade (biological process, GO:0043409)
- yopJ: involved in, IDA PMID:16728640

negative regulation of p38MAPK cascade (biological process, GO:1903753)
- yopJ: involved in, IEP (occurs in macrophage) PMID:9535085

nucleotide-sugar metabolic process (biological process, GO:0009225)
- colD: involved in, IDA PMID:15610039

obsolete peptidyl-serine O-acetylation (biological process, GO:0030919)
- yopJ: involved in, IDA PMID:16728640

obsolete peptidyl-threonine O-acetylation (biological process, GO:0120258)
- yopJ: involved in, IDA PMID:16728640

symbiont-mediated suppression of host MAPK cascade (biological process, GO:0141070)
- yopJ: involved in, IDA PMID:16728640
